# TNFRSF10D

Organism: Homo sapiens
Source: miEAA, miRTarBase mature

microRNAs (41):
- hsa-miR-3194-5p
- hsa-miR-6729-3p
- hsa-miR-6731-5p
- hsa-miR-6732-3p
- hsa-miR-6768-3p
- hsa-miR-6878-5p
- hsa-miR-7152-3p
- hsa-miR-548ar-3p
- hsa-miR-3529-3p
- hsa-miR-30c-2-3p
- hsa-miR-8085
- hsa-miR-548f-3p
- hsa-miR-2392
- hsa-miR-3605-5p
- hsa-miR-5582-3p
- hsa-miR-548ao-3p
- hsa-miR-30c-1-3p
- hsa-miR-335-5p
- hsa-miR-629-5p
- hsa-miR-6887-3p
- hsa-miR-548e-3p
- hsa-miR-4667-3p
- hsa-miR-5009-3p
- hsa-miR-4529-5p
- hsa-miR-504-5p
- hsa-miR-1202
- hsa-miR-6826-3p
- hsa-miR-3972
- hsa-miR-6788-5p
- hsa-miR-6778-5p
- hsa-miR-22-3p
- hsa-miR-15a-3p
- hsa-miR-548az-3p
- hsa-miR-548a-3p
- hsa-miR-6715b-3p
- hsa-miR-4795-5p
- hsa-miR-4753-5p
- hsa-miR-30a-3p
- hsa-miR-1233-5p
- hsa-miR-5003-5p
- hsa-miR-6795-3p
